GO term: ovarian follicle development
Species: Mus musculus
Database: Gene Ontology annotations
Description: The process whose specific outcome is the progression of the ovarian follicle over time, from its formation to the mature structure.
Identifier: GO:0001541
Parent terms: is a animal gross anatomical part developmental process; part of female gonad development
Child terms with annotated genes: initiation of primordial ovarian follicle growth (3); primary ovarian follicle growth (4); preantral ovarian follicle growth (3); antral ovarian follicle growth (11); follicle-stimulating hormone signaling pathway (7)
Aspect: biological process
Evidence codes: IBA biological aspect of ancestor; IEA electronic annotation; IGI genetic interaction; IMP mutant phenotype; ISO sequence orthology; ISS sequence or structural similarity

Genes annotated directly (47):
- Inha (inhibin alpha): involved in, ISO; IEA
- Oas1d (2'-5' oligoadenylate synthetase 1D): acts upstream of or within, IMP PMID:15899864
- Dmc1 (DNA meiotic recombinase 1): acts upstream of or within, IMP PMID:15640358
- Akap8 (A kinase anchor protein 8): involved in, IEA; ISO
- Mmp2 (matrix metallopeptidase 2): involved in, ISO; IEA
- Zfx (zinc finger protein X-linked): acts upstream of or within, IMP PMID:9187153
- Fshr (follicle stimulating hormone receptor): acts upstream of or within, IMP (results in development of ovary antral follicle) PMID:10803590; IMP (results in development of ovary follicle) PMID:11089565; IMP (results in development of ovary follicle) PMID:11459817; IMP PMID:12135868; 2 more
- Esr2 (estrogen receptor 2 (beta)): acts upstream of or within, IMP (results in development of corpus luteum) PMID:10976058; IMP (results in development of ovary follicle) PMID:9861029 | involved in, IEA
- Adrm1 (adhesion regulating molecule 1 26S proteasome ubiquitin receptor): involved in, IMP PMID:21048919
- Fance (Fanconi anemia, complementation group E): acts upstream of or within, IMP PMID:35671285
- Dmrta1 (doublesex and mab-3 related transcription factor like family A1): acts upstream of or within, IMP (results in development of ovary) PMID:16982677
- Bax (BCL2-associated X protein): acts upstream of or within, IGI with Bcl2l1 (results in development of ovary primordial follicle) PMID:10894153; IMP (results in development of ovary follicle) PMID:17244737 | involved in, IEA
- Bcl2 (B cell leukemia/lymphoma 2): acts upstream of or within, IMP (results in development of ovary primordial follicle) PMID:7628407 | involved in, IEA
- Npr2 (natriuretic peptide receptor 2): involved in, IMP PMID:22696190
- Foxc1 (forkhead box C1): acts upstream of or within, IMP PMID:16412416
- Zfp830 (zinc finger protein 830): involved in, IMP PMID:25168238
- Bcl2l1 (BCL2-like 1): acts upstream of or within, IGI with Bax (results in development of ovary primordial follicle) PMID:10894153; IMP (results in development of ovary primordial follicle) PMID:10894153 | involved in, ISO; IEA
- Bcas2 (BCAS2 pre-mRNA processing factor): acts upstream of or within, IMP PMID:34972250
- Pcyt1b (phosphate cytidylyltransferase 1, choline, beta isoform): acts upstream of or within, IMP PMID:15143167
- Lhcgr (luteinizing hormone/choriogonadotropin receptor): acts upstream of or within, IMP PMID:11145748 | involved in, IBA
- Ube3a (ubiquitin protein ligase E3A): acts upstream of or within, IMP (results in development of ovary follicle) PMID:11756548
- Fancg (Fanconi anemia, complementation group G): acts upstream of or within, IMP PMID:11823446
- Msh4 (mutS homolog 4): acts upstream of or within, IMP PMID:10809667
- Lhb (luteinizing hormone beta): involved in, IBA
- Kdr (kinase insert domain protein receptor): acts upstream of or within, IMP (results in development of ovary primordial follicle) PMID:17050862
- Spo11 (SPO11 initiator of meiotic double stranded breaks): acts upstream of or within, IMP PMID:15640358
- Kitl (kit ligand): involved in, ISO; IEA
- Fshb (follicle stimulating hormone beta): acts upstream of or within, IMP (results in development of ovary follicle) PMID:9020850 | involved in, IBA
- Lsm14b (LSM family member 14B): involved in, IMP PMID:37578641
- Amh (anti-Mullerian hormone): involved in, IMP PMID:11606457; IEA
- Sohlh1 (spermatogenesis and oogenesis specific basic helix-loop-helix 1): acts upstream of or within, IMP (results in development of ovary) PMID:16690745
- Immp2l (IMP2 inner mitochondrial membrane peptidase-like (S. cerevisiae)): acts upstream of or within, IMP PMID:18094351
- Cebpb (CCAAT/enhancer binding protein beta): involved in, IMP PMID:9303532
- Atm (ataxia telangiectasia mutated): acts upstream of or within, IMP PMID:8843194
- Sod1 (superoxide dismutase 1, soluble): acts upstream of or within, IMP (results in development of ovary) PMID:9724058
- Vegfa (vascular endothelial growth factor A): acts upstream of or within, IMP (results in development of ovary primordial follicle) PMID:17050862
- Nobox (NOBOX oogenesis homeobox): acts upstream of or within, IMP (results in development of ovary primordial follicle) PMID:15326356; IMP (results in development of ovary growing follicle) PMID:17641088
- Nppc (natriuretic peptide type C): involved in, IMP PMID:22696190
- Taf4 (TATA-box binding protein associated factor 4): acts upstream of or within, IMP PMID:11557891
- Lfng (LFNG O-fucosylpeptide 3-beta-N-acetylglucosaminyltransferase): acts upstream of or within, IMP PMID:15659488
- Foxl2 (forkhead box L2): acts upstream of or within, IMP PMID:14736745; IMP PMID:15056605; IGI with Smad4 PMID:24739304 | involved in, ISS; IEA; ISO
- Kit (Kit proto-oncogene receptor tyrosine kinase): involved in, IMP PMID:20536544
- Scaper (S phase cyclin A-associated protein in the ER): acts upstream of or within, IMP (occurs in ovary atretic follicle) PMID:32510560; IMP (occurs in ovary primordial follicle) PMID:32510560
- Fancf (Fanconi anemia, complementation group F): acts upstream of or within, IMP PMID:21915857
- Cyp19a1 (cytochrome P450, family 19, subfamily a, polypeptide 1): involved in, IEA; ISO
- Vgf (VGF nerve growth factor inducible): acts upstream of or within, IMP PMID:10433265
- Smad4 (SMAD family member 4): acts upstream of or within, IGI with Foxl2 PMID:24739304; IMP PMID:24739304 | involved in, IEA

Genes annotated directly: involved in, IEA (5):
Mmp19, Phb1, Esr1, Ctnna1, Mmp14

Genes annotated directly: involved in, ISO (6):
- Adcyap1 (adenylate cyclase activating polypeptide 1)
- Ahr (aryl-hydrocarbon receptor)
- Angpt1 (angiopoietin 1)
- Bmp4 (bone morphogenetic protein 4)
- Ermp1 (endoplasmic reticulum metallopeptidase 1)
- Fgf7 (fibroblast growth factor 7)

Genes annotated directly: involved in, ISS; IEA; ISO (4):
Eif2b2, Eif2b4, Eif2b5, Inhba

Further genes annotated to more specific terms (15):
Arrb1, Arrb2, Bmpr1b, Ereg, Fancb, Foxo3, Gas2, Gpr149, Grk2, Myh9, Nr5a2, Ptx3, Sohlh2, Src, Tnfaip6
